# mitochondrion autophagosome adaptor activity

Organism: Gallus gallus
Source: Gene Ontology annotations
Aspect: molecular function
Evidence codes: IBA biological aspect of ancestor; IEA electronic annotation

The binding activity of a molecule that brings together a mitochondrial membrane and an autophagosome membrane during mitophagy.

Genes annotated directly (1):
- BNIP3 (BCL2 interacting protein 3): enables, IBA; IEA

Identifier: GO:0140580
Synonyms: mitophagy receptor
Parent terms: is a autophagosome-membrane adaptor activity
